# thioredoxin-disulfide reductase (NADPH) activity

Organism: Rattus norvegicus
Source: Gene Ontology annotations
Aspect: molecular function
Evidence codes: IBA biological aspect of ancestor; IDA direct assay; IEA electronic annotation; ISO sequence orthology; TAS traceable author statement

Catalysis of the reaction: thioredoxin-dithiol + NADP+ = thioredoxin-disulfide + H+ + NADPH.

Genes annotated directly (7):
- Nxn (nucleoredoxin): enables, IEA; IBA; ISO
- Selenot (selenoprotein T): enables, IDA PMID:26866473; IEA; IBA
- Txn1 (thioredoxin 1): enables, TAS PMID:12011048
- Txndc2 (thioredoxin domain containing 2): enables, ISO
- Txnrd1 (thioredoxin reductase 1): enables, IDA PMID:10512699; IDA PMID:10849437; IDA PMID:12435734; IDA PMID:19054767; 3 more
- Txnrd2 (thioredoxin reductase 2): enables, IDA PMID:9988709; TAS PMID:9988709; IEA; IBA
- Txnrd3 (thioredoxin reductase 3): enables, IEA; ISO

Identifier: GO:0004791
Synonyms: NADPH:oxidized thioredoxin oxidoreductase activity; thioredoxin reductase (NADPH) activity; thioredoxin-disulfide reductase (NADP) activity
Parent terms: is a antioxidant activity; is a protein-disulfide reductase [NAD(P)H] activity
